# BIOCARTA_VEGF_PATHWAY

Organism: Homo sapiens
Source: MSigDB C2, Enrichment Map gene sets

Genes (23):
- SHC1 (SHC adaptor protein 1)
- PLCG1 (phospholipase C gamma 1)
- VHL (von Hippel-Lindau tumor suppressor)
- HRAS (HRas proto-oncogene, GTPase)
- EIF2S1 (eukaryotic translation initiation factor 2 subunit alpha)
- PIK3CA (phosphatidylinositol-4,5-bisphosphate 3-kinase catalytic subunit alpha)
- VEGFA (vascular endothelial growth factor A)
- FLT1 (fms related receptor tyrosine kinase 1)
- EIF2B1 (eukaryotic translation initiation factor 2B subunit alpha)
- ELAVL1 (ELAV like RNA binding protein 1)
- EIF2S2 (eukaryotic translation initiation factor 2 subunit beta)
- EIF1AX (eukaryotic translation initiation factor 1A X-linked)
- EIF1 (eukaryotic translation initiation factor 1)
- EIF2B3 (eukaryotic translation initiation factor 2B subunit gamma)
- KDR (kinase insert domain receptor)
- PRKCA (protein kinase C alpha)
- EIF2S3 (eukaryotic translation initiation factor 2 subunit gamma)
- EIF2B5 (eukaryotic translation initiation factor 2B subunit epsilon)
- HIF1A (hypoxia inducible factor 1 subunit alpha)
- PRKCB (protein kinase C beta)
- EIF2B2 (eukaryotic translation initiation factor 2B subunit beta)
- PIK3R1 (phosphoinositide-3-kinase regulatory subunit 1)
- FLT4 (fms related receptor tyrosine kinase 4)
